Organism: Homo sapiens
Source: miEAA, NPInter mature

microRNAs (14):
- hsa-miR-30a-3p
- hsa-miR-30e-3p
- hsa-miR-26a-2-3p
- hsa-miR-148a-3p
- hsa-miR-374b-3p
- hsa-miR-30d-3p
- hsa-miR-335-3p
- hsa-miR-605-5p
- hsa-miR-498-5p
- hsa-miR-1297
- hsa-miR-660-5p
- hsa-miR-26b-3p
- hsa-miR-205-3p
- hsa-miR-802

microRNA set: NT5C1B
